Organism: Mus musculus
Source: MSigDB 2026.2.Mm, Mammalian Phenotype Ontology

Members (15):
- Mthfr (methylenetetrahydrofolate reductase)
- Chdh (choline dehydrogenase)
- Pemt (phosphatidylethanolamine N-methyltransferase)
- Apoe (apolipoprotein E)
- Cbs (cystathionine beta-synthase)
- Mtr (5-methyltetrahydrofolate-homocysteine methyltransferase)
- Slc38a3 (solute carrier family 38, member 3)
- Cd320 (CD320 antigen)
- Hcfc1 (host cell factor C1)
- Cth (cystathionine gamma lyase)
- Mtrr (5-methyltetrahydrofolate-homocysteine methyltransferase reductase)
- Qdpr (quinoid dihydropteridine reductase)
- Slc46a1 (solute carrier family 46, member 1)
- Folr1 (folate receptor alpha)
- Mmachc (methylmalonic aciduria cblC type, with homocystinuria)

Gene set: MP_ABNORMAL_CIRCULATING_HOMOCYSTEINE_LEVEL
aberrant amount in the blood of sulfur-containing alpha-amino acid found in the plasma; blood levels are regulated by folic acid, vitamin B6 and vitamin B12
Exact source: MP:0006076
